Phenotype: abnormal cardiac output
Species: Mus musculus
Database: Mouse Genome Informatics, Mammalian Phenotype annotations of single-gene genotypes
Description: anomaly in the blood volume pumped by each ventricle per minute (stroke volume x heart rate)
Identifier: MP:0001627
Parent terms: is a abnormal blood circulation
Child terms with annotated genes: decreased cardiac output (35); increased cardiac output (17)

Genes whose perturbation gives this phenotype (3):
- Tmod1 (tropomodulin 1): Tmod1<tm1Vmf>/Tmod1<tm1Vmf> PMID:14657235
- Aldh2 (aldehyde dehydrogenase 2, mitochondrial): Aldh2<tm1Dmro>/Aldh2<+> PMID:29677191
- Pdcd1 (programmed cell death 1): Pdcd1<tm1Hon>/Pdcd1<tm1Hon> PMID:11209085

Further genes annotated to more specific terms (52):
Aars1, Abcc9, Alpk3, Ap4e1, Apoe, Arsb, Asxl3, Cela2a, Ces1a, Col11a2, Ddah1, Dmd, Ednrb, Eln, Gipc1, Gjc1, Golt1b, Hcn1, Hycc1, Idua, Kcnj8, Klf3, Klk1, Kras, Lepr,
Lrig3, Man2a1, Mapk1, Mdc1, Mlycd, Mrgprd, Myh6, Nppa, Nr1d1, Nrg1, Pdlim3, Platr4, Ppargc1a, Ppp1r13l, Prkg1, Psd3, Raf1, Rxra, Sdc2, Synm, Tnf, Tph1, Vars2, Wdr27, Xrcc5,
Zdhhc16, Zfp300
